Organism: Homo sapiens
Source: Rat Genome Database disease ontology annotations
Evidence codes: IAGP association of genotype and phenotype

Genes annotated directly (2):
- DCC (DCC netrin 1 receptor): IAGP from ClinVar; IAGP from OMIM; IAGP from ClinVar PMID:20431009; 4 more
- NTN1 (netrin 1): IAGP from ClinVar PMID:25741868

Disease: mirror movements 1
A congenital mirror movement disorder characterized by mirror movements and/or agenesis of the corpus callosum that has material basis in heterozygous mutation in the DCC gene on chromosome 18q21, with incomplete penetrance.
Identifier: DOID:0070636
Synonyms: BIMANUAL SYNERGIA; congenital mirror movements; DEVELOPMENTAL SPLIT BRAIN SYNDROME; MIRROR MOVEMENTS 1 AND/OR AGENESIS OF THE CORPUS CALLOSUM; MRMV1
Parent terms: is a autosomal dominant disease; is a congenital mirror movement disorder; is a Dyskinesias
